Organism: Homo sapiens
Source: Enrichr library PFOCR Pathways 2023
Set type: genes read from a pathway figure of a published paper
Resource: https://pfocr.wikipathways.org/

Genes (9):
SMAD6, SMAD4, EGFR, BAD, ALK, SMAD3, SMAD7, GDF15, SMAD2

Gene list: PMC4530250 F2
Study: PMC4530250
